Compounds and their targets, Probes & Drugs
Organism: Homo sapiens
Each line gives the genes, then the name.

CFTR (cellular pActivity 5.7) -> PD231148
CFTR (cellular pActivity 5.7) -> PD232649
CFTR (cellular pActivity 5.7) -> PD234007
CFTR (cellular pActivity 5.77) -> PD226213
CFTR (cellular pActivity 5.77) -> PD229932
CFTR (cellular pActivity 5.82) -> PD231308
CFTR (cellular pActivity 5.92) -> PD231929
CFTR (cellular pActivity 6.1) -> PD228348
CFTR (cellular pActivity 6.19) -> PD216965
CFTR (cellular pActivity 6.92) -> PD234194
CFTR (cellular pActivity 7.75) -> VPO-227
CFTR (inhibitor; biochemical pActivity 7.1) -> CFTRinh-172
CFTR (inhibitor; biochemical pActivity 8.4) -> (R)-BPO-27
CFTR (inhibitor; drug target) -> IOWH-032
CFTR (modulator, activator, potentiator; biochemical pActivity 7.33; cellular pActivity 7.14; drug target) -> ICENTICAFTOR
CFTR (positive allosteric modulator, activator, positive modulator; biochemical pActivity 6.77; cellular pActivity 7.16; drug target) -> Elexacaftor
CFTR (positive allosteric modulator, activator, positive modulator; drug target) -> Vanzacaftor
CFTR (positive modulator, modulator; cellular pActivity 8.3; drug target) -> Galicaftor
CFTR (positive modulator; biochemical pActivity 8.25; drug target) -> NAVOCAFTOR
CFTR (positive modulator; drug target) -> OLACAFTOR
CFTR (potentiator) -> sulfonamide-01
CFTR (potentiator) -> UCCF-853
CFTR (potentiator; biochemical pActivity 5.77) -> UCCF-339
CFTR (potentiator; biochemical pActivity 6.64; cellular pActivity 6.95) -> GLPG-1837
CFTR (potentiator; cellular pActivity 6.2) -> phenylglycine-01
CFTR (potentiator; cellular pActivity 6.98) -> ABBV-3221
CGAS (biochemical pActivity 6.57); STING1 (agonist; biochemical pActivity 6.89; cellular pActivity 7.26) -> diABZI STING agonist-1
CGAS (biochemical pActivity 6.62; cellular pActivity 6.62) -> CU-76
CGAS (biochemical pActivity 6.7; cellular pActivity 5.7) -> PF-06928215
CGAS (biochemical pActivity 7.57; cellular pActivity 5.53); MOGS (biochemical pActivity 7.56) -> G108
CGAS (biochemical pActivity 7.57; cellular pActivity 5.57); MOGS (biochemical pActivity 7.84) -> G140
CGAS (biochemical pActivity 7.5; cellular pActivity 7.22) -> cGAS-IN-4
CGAS (biochemical pActivity 8.0; cellular pActivity 5.71); MOGS (biochemical pActivity 7.99) -> G150
CGAS (biochemical pActivity 8.68) -> IRAK4-IN-4
CGAS (inhibitor; biochemical pActivity 5.53; cellular pActivity 5.32) -> RU.521
CGAS (inhibitor; biochemical pActivity 5.64) -> cGAS-IN-1
CGAS (inhibitor; biochemical pActivity 6.0) -> PF‐06928215
CGOX (biochemical pActivity 5.99) -> PD095931
CGT (inhibitor; covalent) -> PD195229
CHAT (biochemical pActivity 5.92) -> PD063548
